female sex differentiation
Caenorhabditis elegans, Gene Ontology annotations

The establishment of the sex of a female organism by physical differentiation.

Identifier: GO:0046660
Parent terms: is a sex differentiation; part of multicellular organism development
Child terms with annotated genes: female genitalia development (1); development of primary female sexual characteristics (4)
Aspect: biological process
Evidence codes: IGI genetic interaction; IMP mutant phenotype

Genes annotated directly (2):
- sel-10 (F-box/WD repeat-containing protein sel-10): involved in, IMP PMID:15306688; IMP PMID:18718460
- skr-1 (Skp1-related protein): involved in, IGI with sel-10 PMID:18718460

Further genes annotated to more specific terms (5):
- atx-2 (Ataxin-2 homolog;Sm domain-containing protein)
- evl-20 (ADP-ribosylation factor-like protein 2)
- hlh-25 (Helix-loop-helix protein 25)
- sys-1 (Beta-catenin homolog sys-1)
- ten-1 (EGF-like domain-containing protein;Teneurin-1;Tox-GHH domain-containing protein)
